Set: T cell:Synovium
Species: Homo sapiens
Database: Enrichr library CellMarker Augmented 2021
Set type: marker genes of a cell type
Resource: http://biocc.hrbmu.edu.cn/CellMarker/

Genes (98):
- CD2 (CD2 molecule)
- CD247 (CD247 molecule)
- CD28 (CD28 molecule)
- CD3D (CD3 delta subunit of T-cell receptor complex)
- CD3E (CD3 epsilon subunit of T-cell receptor complex)
- CD3G (CD3 gamma subunit of T-cell receptor complex)
- CD40LG (CD40 ligand)
- CD48 (CD48 molecule)
- CD5 (CD5 molecule)
- CD52 (CD52 molecule)
- CD6 (CD6 molecule)
- CD7 (CD7 molecule)
- CD8B (CD8 subunit beta)
- CD96 (CD96 molecule)
- CTLA4 (cytotoxic T-lymphocyte associated protein 4)
- CTSW (cathepsin W)
- CXCR3 (C-X-C motif chemokine receptor 3)
- FASLG (Fas ligand)
- GIMAP5 (GTPase, IMAP family member 5)
- GIMAP7 (GTPase, IMAP family member 7)
- GNLY (granulysin)
- GPR171 (G protein-coupled receptor 171)
- GPR174 (G protein-coupled receptor 174)
- GRAP2 (GRB2 related adaptor protein 2)
- GZMA (granzyme A)
- GZMB (granzyme B)
- GZMH (granzyme H)
- GZMK (granzyme K)
- GZMM (granzyme M)
- ICOS (inducible T cell costimulator)
- IL2RG (interleukin 2 receptor subunit gamma)
- ITGAL (integrin subunit alpha L)
- ITK (IL2 inducible T cell kinase)
- JAML (junction adhesion molecule like)
- KLRB1 (killer cell lectin like receptor B1)
- LCK (LCK proto-oncogene, Src family tyrosine kinase)
- LTB (lymphotoxin beta)
- NKG7 (natural killer cell granule protein 7)
- P2RY10 (P2Y receptor family member 10)
- PRF1 (perforin 1)
- PTPRC (protein tyrosine phosphatase receptor type C)
- PTPRCAP (protein tyrosine phosphatase receptor type C associated protein)
- PYHIN1 (pyrin and HIN domain family member 1)
- SCML4 (Scm polycomb group protein like 4)
- SH2D1A (SH2 domain containing 1A)
- SIRPG (signal regulatory protein gamma)
- SIT1 (signaling threshold regulating transmembrane adaptor 1)
- SLA2 (Src like adaptor 2)
- SLAMF6 (SLAM family member 6)
- THEMIS (thymocyte selection associated)
- TIGIT (T cell immunoreceptor with Ig and ITIM domains)
- TRAC (T cell receptor alpha constant)
- TRAF3IP3 (TRAF3 interacting protein 3)
- TRAT1 (T cell receptor associated transmembrane adaptor 1)
- TRAV12-1 (T cell receptor alpha variable 12-1)
- TRAV12-2 (T cell receptor alpha variable 12-2)
- TRAV12-3 (T cell receptor alpha variable 12-3)
- TRAV13-1 (T cell receptor alpha variable 13-1)
- TRAV13-2 (T cell receptor alpha variable 13-2)
- TRAV14DV4 (T cell receptor alpha variable 14/delta variable 4)
- TRAV17 (T cell receptor alpha variable 17)
- TRAV19 (T cell receptor alpha variable 19)
- TRAV21 (T cell receptor alpha variable 21)
- TRAV26-1 (T cell receptor alpha variable 26-1)
- TRAV29DV5 (T cell receptor alpha variable 29/delta variable 5)
- TRAV4 (T cell receptor alpha variable 4)
- TRAV8-2 (T cell receptor alpha variable 8-2)
- TRAV8-3 (T cell receptor alpha variable 8-3)
- TRAV8-4 (T cell receptor alpha variable 8-4)
- TRAV8-6 (T cell receptor alpha variable 8-6)
- TRAV9-2 (T cell receptor alpha variable 9-2)
- TRBC1 (T cell receptor beta constant 1)
- TRBC2 (T cell receptor beta constant 2)
- TRBV10-3 (T cell receptor beta variable 10-3)
- TRBV18 (T cell receptor beta variable 18)
- TRBV19 (T cell receptor beta variable 19)
- TRBV2 (T cell receptor beta variable 2)
- TRBV20-1 (T cell receptor beta variable 20-1)
- TRBV27 (T cell receptor beta variable 27)
- TRBV29-1 (T cell receptor beta variable 29-1)
- TRBV3-1 (T cell receptor beta variable 3-1)
- TRBV4-1 (T cell receptor beta variable 4-1)
- TRBV5-1 (T cell receptor beta variable 5-1)
- TRBV5-4 (T cell receptor beta variable 5-4)
- TRBV5-6 (T cell receptor beta variable 5-6)
- TRBV6-1 (T cell receptor beta variable 6-1)
- TRBV6-2 (T cell receptor beta variable 6-2)
- TRBV6-5 (T cell receptor beta variable 6-5)
- TRBV7-2 (T cell receptor beta variable 7-2)
- TRBV7-8 (T cell receptor beta variable 7-8)
- TRBV7-9 (T cell receptor beta variable 7-9)
- TRBV9 (T cell receptor beta variable 9)
- TRDV1 (T cell receptor delta variable 1)
- TRGC2 (T cell receptor gamma constant 2)
- TRGV10 (T cell receptor gamma variable 10 (non-functional))
- UBASH3A (ubiquitin associated and SH3 domain containing A)
- ZAP70 (zeta chain of T cell receptor associated protein kinase 70)
- ZNF831 (zinc finger protein 831)
